# SCAR complex

Organism: Homo sapiens
Source: Gene Ontology annotations
Aspect: cellular component
Evidence codes: IBA biological aspect of ancestor; IDA direct assay; IEA electronic annotation; IMP mutant phenotype

A pentameric complex that includes orthologues of human PIR121, Nap1, Abi, SCAR, and HSPC300 and regulates actin polymerization and/or depolymerization through small GTPase mediated signal transduction.

Genes annotated directly (11):
- ABI1 (abl interactor 1): part of, IDA PMID:21107423; IDA PMID:26428302; IBA; IEA
- ABI2 (abl interactor 2): part of, IDA PMID:21107423; IBA; IEA
- ABI3 (ABI family member 3): part of, IDA PMID:17101133; IDA PMID:26428302; IBA; IEA
- BRK1 (BRICK1 subunit of SCAR/WAVE actin nucleating complex): part of, IDA PMID:18560548; IDA PMID:21107423; IEA; IBA
- CYFIP1 (cytoplasmic FMR1 interacting protein 1): part of, IDA PMID:18560548; IMP PMID:21107423; IBA
- CYFIP2 (cytoplasmic FMR1 interacting protein 2): part of, IDA PMID:17101133; IDA PMID:26428302; IEA
- NCKAP1 (NCK associated protein 1): part of, IDA PMID:21107423; IBA
- NCKAP1L (NCK associated protein 1 like): part of, IDA PMID:16417406; IBA; IEA
- WASF1 (WASP family member 1): part of, IMP PMID:21107423; IBA
- WASF2 (WASP family member 2): part of, IDA PMID:17101133; IDA PMID:18560548; IMP PMID:21107423; IDA PMID:26428302; 2 more
- WASF3 (WASP family member 3): part of, IBA

Identifier: GO:0031209
Synonyms: WAVE complex; WAVE regulatory complex
Parent terms: is a protein-containing complex; part of cytoplasm
